# MKK4 (mitogen-activated protein kinase kinase 4)

Organism: Homo sapiens
Source: KEA3, The Kinase Library library
Content: substrates predicted from peptide-array kinase motifs

Predicted substrates (56):
TRIM28, ALKBH5, BLNK, AKAP8, RAPGEF1, WRNIP1, POLR1C, SPEN, NCOR1, DDX3X, HNRNPK, TRIP6, RBM6, ARAP1, TP53BP2, CTNND2, BAG4, NEDD9, PTBP1, CDC5L, RBM15, LCP2, MAP1B, DDX3Y, TAF15,
HPGD, MIA2, TANC2, FRS2, BAIAP2, SRSF1, PRNP, MPLKIP, MYO1G, HNRNPA3, G6PD, IRS2, WASHC2A, VDAC1, TIAM1, MAPT, CD19, WNK1, SHB, KIAA1549, RIOK2, RECQL5, TGFBR2, CSK, AFDN,
HNRNPA2B1, DOK1, SHF, CTTN, WASHC2C, EIF4EBP1
